Disease: autosomal recessive congenital ichthyosis 11
Species: Rattus norvegicus
Database: Rat Genome Database disease ontology annotations
Description: An autosomal recessive congenital ichthyosis characterized by ichthyosis, hypotrichosis, photophobia, corneal opacity, pingueculum, blepharitis, marked acanthosis, otrhohyperkeratosis and hyperkeratosis that has material basis in homozygous mutation in the ST14 gene on chromosome 11q24.
Identifier: DOID:0060720
Synonyms: ARCI11; ARIH; autosomal recessive ichthyosis with hypotrichosis; hypotrichosis-congenital ichthyosis syndrome; ichthyosis and follicular atrophoderma with hypotrichosis and hypohidrosis; ichthyosis, follicular atrophoderma, hypotrichosis, and hypohidrosis
Parent terms: is a autosomal recessive congenital ichthyosis; is a hypotrichosis
Evidence codes: ISO sequence orthology

Genes annotated directly (1):
- St14 (ST14 transmembrane serine protease matriptase): ISO from OMIM; ISO from CTD PMID:17273967; ISO from ClinVar PMID:25741868
